# Adm

Organism: Mus musculus
Source: miEAA, miRTarBase mature

microRNAs (5):
- mmu-miR-1952
- mmu-miR-3473c
- mmu-miR-329-3p
- mmu-miR-362-3p
- mmu-miR-466i-3p
